familial thrombocytosis
Homo sapiens, GenCC gene-disease validity submissions

Identifier: MONDO:0019111

Genes (3):
- JAK2 (Janus kinase 2): supportive (autosomal dominant, Orphanet) PMID:22397670
- MPL (MPL proto-oncogene, thrombopoietin receptor): supportive (autosomal dominant, Orphanet)
- THPO (thrombopoietin): supportive (autosomal dominant, Orphanet)
